Organism: Homo sapiens
Source: MSigDB 2026.2.Hs, GO cellular component

Members (51):
- DNAI7 (dynein axonemal intermediate chain 7)
- DYNC1H1 (dynein cytoplasmic 1 heavy chain 1)
- DNAH14 (dynein axonemal heavy chain 14)
- DNAI1 (dynein axonemal intermediate chain 1)
- TPR (translocated promoter region, nuclear basket protein)
- DISC1 (DISC1 scaffold protein)
- SNX4 (sorting nexin 4)
- DNAH3 (dynein axonemal heavy chain 3)
- DYNLT1 (dynein light chain Tctex-type 1)
- DYNLT2B (dynein light chain Tctex-type 2B)
- DYNLT5 (dynein light chain Tctex-type family member 5)
- DYNC1LI1 (dynein cytoplasmic 1 light intermediate chain 1)
- DYNLT3 (dynein light chain Tctex-type 3)
- DYNLL2 (dynein light chain LC8-type 2)
- DYNLRB2 (dynein light chain roadblock-type 2)
- DRC2 (dynein regulatory complex subunit 2)
- DYNC2H1 (dynein cytoplasmic 2 heavy chain 1)
- DYNLRB1 (dynein light chain roadblock-type 1)
- DRC1 (dynein regulatory complex subunit 1)
- DNAI3 (dynein axonemal intermediate chain 3)
- DNAH11 (dynein axonemal heavy chain 11)
- DYNC1I1 (dynein cytoplasmic 1 intermediate chain 1)
- DYNLL1 (dynein light chain LC8-type 1)
- DNAI2 (dynein axonemal intermediate chain 2)
- DNAH2 (dynein axonemal heavy chain 2)
- DNAH6 (dynein axonemal heavy chain 6)
- DNAH5 (dynein axonemal heavy chain 5)
- ODAD1 (outer dynein arm docking complex subunit 1)
- DNAH10 (dynein axonemal heavy chain 10)
- DNHD1 (dynein heavy chain domain 1)
- DYNC2I2 (dynein 2 intermediate chain 2)
- DYNC2I1 (dynein 2 intermediate chain 1)
- DYNC2LI1 (dynein cytoplasmic 2 light intermediate chain 1)
- NUDCD3 (NudC domain containing 3)
- DNAAF19 (dynein axonemal assembly factor 19)
- DNAH12 (dynein axonemal heavy chain 12)
- DNAH7 (dynein axonemal heavy chain 7)
- DYNC1I2 (dynein cytoplasmic 1 intermediate chain 2)
- DNAH9 (dynein axonemal heavy chain 9)
- DNAI4 (dynein axonemal intermediate chain 4)
- DNAH17 (dynein axonemal heavy chain 17)
- NME8 (NME/NM23 family member 8)
- DNAL1 (dynein axonemal light chain 1)
- DNAH1 (dynein axonemal heavy chain 1)
- DYNLT2 (dynein light chain Tctex-type 2)
- DYNLT4 (dynein light chain Tctex-type 4)
- DCTN4 (dynactin subunit 4)
- DNAH8 (dynein axonemal heavy chain 8)
- CFAP70 (cilia and flagella associated protein 70)
- DYNC1LI2 (dynein cytoplasmic 1 light intermediate chain 2)
- DNAL4 (dynein axonemal light chain 4)

Gene list: GOCC_DYNEIN_COMPLEX
dynein complex
Exact source: GO:0030286
